TP63-23658742-EP156T-HUMAN (part 2 of 2)
Homo sapiens, Harmonizome dataset ChEA Transcription Factor Binding Site Profiles

Study: PMID:23658742
Set type: transcription factor binding site profile
Association: gene-transcription factor binding site profile associations from low-throughput or high-throughput transcription factor functional studies
Measurement: association by data aggregation

Genes, continued:
MERTK, MESP2, MET, METAP1, METTL13, METTL15, METTL16, METTL21C, METTL22, MEX3B, MFAP5, MFGE8, MFSD2A, MGA, MGAM, MGAT1, MGP, MGST2, MIAT, MIB1, MICAL2, MID1, MINDY2, MINK1, MIR1200,
MIR1204, MIR1208, MIR122, MIR1231, MIR1237, MIR1246, MIR1258, MIR125B1, MIR1275, MIR1279, MIR1284, MIR1286, MIR1289-2, MIR1301, MIR1305, MIR138-2, MIR139, MIR145, MIR147A, MIR148A, MIR181A1, MIR181A2, MIR181B1, MIR181B2, MIR187,
MIR190B, MIR199A2, MIR205, MIR2053, MIR214, MIR221, MIR222, MIR23B, MIR24-1, MIR26A1, MIR29A, MIR29B2, MIR30B, MIR32, MIR320A, MIR320B1, MIR34A, MIR365A, MIR383, MIR454, MIR483, MIR548A1, MIR548D2, MIR548F1, MIR548G,
MIR548J, MIR550A1, MIR569, MIR583, MIR595, MIR598, MIR600HG, MIR603, MIR639, MIR646HG, MIR657, MIR663B, MIR708, MIR760, MIR761, MIR802, MIR873, MIR891A, MIR933, MIR938, MIR944, MIRLET7A2, MKLN1, MKRN1, MLC1,
MLLT3, MLN, MLXIP, MMADHC, MME, MMP10, MMP12, MMP14, MMP16, MMP28, MMP3, MN1, MNX1, MOB3C, MOBP, MOCS2, MON1A, MON2, MORC3, MOV10, MOV10L1, MPDZ, MPEG1, MPHOSPH6, MPP2,
MPPED1, MPRIP, MPZL1, MPZL2, MR1, MRAP2, MRC2, MREG, MRGPRX1, MRNIP, MROH1, MROH2B, MRPL1, MRPL13, MRPL27, MRPL45, MRPS10, MRPS23, MRPS30, MRPS35, MRPS6, MRTFA, MS4A13, MS4A15, MSANTD4,
MSGN1, MSI2, MSMB, MSR1, MSRA, MSTN, MSTO2P, MSX2, MTA2, MTAP, MTCL1, MTHFD1, MTHFS, MTMR1, MTMR10, MTMR12, MTNR1B, MTREX, MTRF1, MTRFR, MTSS1, MTSS2, MTTP, MTUS1, MTUS2,
MTX2, MTX3, MUC6, MUSK, MUTYH, MVB12B, MXI1, MXRA5, MYB, MYBPHL, MYC, MYCBPAP, MYH15, MYH16, MYH3, MYH9, MYL10, MYL12B, MYL2, MYO10, MYO18B, MYO1D, MYO1E, MYO3B, MYO5A,
MYO5C, MYO6, MYOC, MYOG, MYOZ3, MYSM1, MZT1, N4BP2L1, NAA38, NAB1, NAB2, NABP1, NACA4P, NAGK, NALCN, NANOS1, NANP, NBEA, NBEAL2, NBPF3, NBR2, NCEH1, NCF4, NCK2, NCOA2,
NCOA7, NCOR1, NCOR2, NCRUPAR, NDNF, NDP, NDRG1, NDST1, NDUFAF6, NDUFC1, NDUFS5, NDUFS6, NECAB2, NECTIN1, NEDD1, NEDD4, NEDD9, NEFH, NEFL, NEK1, NEK11, NEK6, NEK7, NEMP2, NEO1,
NETO2, NEU3, NEURL1B, NEUROG1, NEUROG2, NEUROG3, NF2, NFAM1, NFASC, NFE2L2, NFE2L3, NFIA, NFIB, NFKB1, NFU1, NFX1, NGF, NGFR, NHEG1, NHLH2, NHLRC2, NHS, NIBAN1, NIBAN2, NID1,
NID2, NIPAL2, NIPAL4, NIPBL, NIPSNAP2, NISCH, NKAIN2, NKAIN3, NKAIN4, NKX2-2, NMBR, NMD3, NME1, NME9, NMNAT3, NMT2, NOBOX, NOC3L, NOC4L, NOCT, NOL11, NOS1, NOSIP, NOTCH1, NOTCH2,
NOTCH2NLA, NOX1, NPAS2, NPEPPS, NPFFR2, NPHP1, NPL, NR1D2, NR2F6, NR3C1, NR5A2, NRBF2, NRBP2, NRDE2, NREP, NRG2, NRGN, NRM, NRP1, NRP2, NRXN2, NSD1, NSD2, NSDHL, NSRP1,
NSUN3, NT5C1B, NT5C2, NT5DC3, NT5E, NTAQ1, NTPCR, NTRK2, NTSR2, NUAK1, NUAK2, NUBP2, NUCKS1, NUDT12, NUDT18, NUDT4, NUP153, NUP214, NUP58, NUPR1, NWD1, NXN, NXNL1, NXNL2, NXPH3,
NYNRIN, NYX, OAS2, OAS3, OAT, OCA2, OCIAD2, OCM2, OIT3, OLA1, OLAH, OLFM4, OLFML1, OPA1, OPN5, OPRM1, OR10A6, OR10P1, OR13F1, OR1M1, OR1N2, OR4C12, OR52E8, OR5AK2, OR5B2,
OR5E1P, OR5K1, OR5K3, OR5K4, OR5T1, OR6A2, OR6X1, OR7E37P, OR8G2P, OR8K5, OR9K2, ORC4, ORM1, ORM2, OSBP, OSBPL11, OSBPL2, OSBPL3, OSBPL6, OSBPL8, OSBPL9, OSM, OSTCP1, OSTF1, OTUD7B,
OXSR1, P2RX4, P2RY1, P2RY12, P2RY14, P2RY2, P3H4, P4HTM, PAAF1, PABPN1L, PACC1, PACSIN2, PADI1, PAFAH2, PAK1, PAK6-AS1, PALLD, PALMD, PAMR1, PANK3, PANX1, PAPOLG, PAPPA2, PAPSS2, PAQR3,
PAQR7, PARD3, PARD6G, PARL, PARN, PARP12, PART1, PARVA, PAWR, PAX2, PAX5, PAX6, PAX7, PAX8, PCA3, PCARE, PCAT4, PCBP2, PCBP3, PCCA, PCDH1, PCDH12, PCDH17, PCDHAC2, PCDHGC5,
PCM1, PCMTD1, PCNP, PCSK1, PCSK5, PCSK6, PCSK9, PDCD1LG2, PDCD6IP, PDE3B, PDE4C, PDE6A, PDE9A, PDGFA, PDHA2, PDIA5, PDLIM1, PDLIM3, PDLIM5, PDZD8, PDZRN3, PEF1, PEG10, PELI1, PELO,
PER2, PERP, PEX10, PEX13, PEX14, PEX26, PEX5L, PEX7, PFKFB3, PFKFB4, PFKP, PGAM2, PGAP4, PGF, PGM1, PGM2, PGS1, PHACTR2, PHEX, PHLDA3, PHLDB1, PHTF2, PHYHD1, PHYHIPL, PHYKPL,
PI4K2A, PI4K2B, PIBF1, PICALM, PICSAR, PIGA, PIGC, PIGM, PIGR, PIK3C2G, PIK3IP1, PIK3R1, PIKFYVE, PINX1, PIP4K2A, PISD, PITPNC1, PITX1, PJA1, PJA2, PKD2L2, PKM, PKN2, PKNOX1, PKP1,
PKP2, PLA2G12B, PLA2G4D, PLA2G4E, PLA2R1, PLAAT1, PLAAT2, PLAC1, PLAC8L1, PLAT, PLB1, PLBD1, PLCB4, PLCE1, PLCG1, PLCG2, PLCXD2, PLD1, PLD5, PLD6, PLEKHA1, PLEKHA2, PLEKHA5, PLEKHG1, PLEKHG3,
PLEKHG5, PLEKHG6, PLEKHG7, PLEKHH3, PLEKHM2, PLEKHM3, PLK2, PLOD2, PLPP1, PLPP3, PLPP4, PLPP5, PLS1, PLSCR5, PLXDC2, PLXNA1, PLXNA2, PLXNB1, PLXNC1, PLXND1, PMS2P3, PMVK, PNLIPRP2, PNMA2, PNMA8A,
PNPLA1, POFUT1, POGK, POGLUT1, POLE4, POLL, POLR1D, POLR2M, POLR3D, POMGNT1, POPDC1, POU2AF1, POU2F2, POU3F1, POU4F2, POU5F1B, POU5F2, PPARA, PPDPFL, PPFIBP1, PPIA, PPIF, PPIL1, PPP1R13B, PPP1R13L,
PPP1R14C, PPP1R21, PPP1R27, PPP1R3B, PPP2R2A, PPP2R2B, PPP2R2C, PPP2R3A, PPP2R5E, PPP3CA, PPP4R1, PPP4R3C, PPP4R4, PRB1, PRB2, PRDM1, PRDM14, PRDM2, PRDM9, PRELID3A, PRG4, PRICKLE2, PRINS, PRKAB1, PRKAB2,
PRKACG, PRKAG2, PRKCE, PRKCH, PRKCQ, PRKDC, PRKG2, PRL, PRMT2, PRMT3, PRMT6, PRMT8, PRND, PROC, PRODH, PROKR1, PROM2, PROS1, PROSER2, PRPF40B, PRR5, PRR7, PRRC2B, PRRC2C, PRRX1,
PRSS12, PRSS35, PRSS54, PSAPL1, PSAT1, PSD2, PSD3, PSEN2, PSG1, PSG2, PSMC3IP, PSMC4, PSMD3, PSMD7, PSMG1, PSMG2, PSTPIP2, PTAFR, PTBP3, PTCHD1, PTCHD3, PTDSS2, PTEN, PTGER4, PTGFRN,
PTGR3, PTGS2, PTHLH, PTK2, PTK2B, PTK7, PTP4A1, PTPN11, PTPN12, PTPN13, PTPN14, PTPN3, PTPN4, PTPRE, PTPRF, PTPRK, PTPRZ1, PTTG1, PUM1, PUM2, PURG, PXDN, PXN, PYCR2, PYHIN1,
QKI, QPCT, QTMAN, RAB14, RAB18, RAB22A, RAB24, RAB2A, RAB31, RAB33B, RAB35, RAB38, RAB3B, RAB3GAP2, RAB40C, RAB4A, RABGAP1, RABGAP1L, RABGEF1, RAC1, RAD21, RAD51AP2, RAD51C, RAET1E, RAI1,
RALGDS, RALGPS1, RANBP3L, RANBP6, RANGAP1, RAP1B, RAP1GDS1, RAP2B, RAPGEF1, RAPGEF3, RAPGEF4, RAPGEF5, RAPGEF6, RAPGEFL1, RAPH1, RASA1, RASA3, RASAL1, RASD2, RASEF, RASGEF1B, RASGEF1C, RASGRP3, RASL11B, RASSF10,
RASSF6, RB1CC1, RBBP6, RBBP8, RBFOX2, RBL2, RBM19, RBM24, RBM25, RBM39, RBM43, RBM46, RBM47, RBMS1, RBMS3, RBP1, RBP2, RBPJ, RBPMS, RBX1, RCBTB1, RCBTB2, RCL1, RCN1, RCOR1,
RCSD1, RDH13, RDX, RECK, REEP3, REEP4, REM2, REPS1, RESF1, RET, RETREG3, REXO1L1P, RFC3, RFLNA, RFPL4B, RFTN1, RFX2, RFX3, RFX7, RFX8, RGR, RGS16, RGS17, RGS2, RGS20,
RGS21, RGS8, RGS9, RHBDF2, RHBDL1, RHEX, RHOBTB2, RHOQ, RIC1, RIC3, RILPL1, RIN1, RIN2, RIN3, RIOK1, RIOK2, RIOK3, RIOX1, RIPK4, RIPOR1, RMC1, RMDN3, RNASE7, RNASEH1, RND3,
RNF128, RNF130, RNF141, RNF144B, RNF145, RNF148, RNF152, RNF175, RNF182, RNF19A, RNF19B, RNF2, RNF217, RNF34, RNF38, RNF8, RNH1, RNPEP, RNU4ATAC, RNU6ATAC, ROBO1, ROR2, RP2, RPA3, RPAIN,
RPH3A, RPL11, RPL13AP3, RPL21P44, RPL31P11, RPL3L, RPL41, RPL7, RPLP1, RPRM, RPS23, RPS6KA3, RPS6KC1, RPSAP52, RPTN, RPTOR, RRM1, RRM2, RRN3, RRP12, RSF1, RSL1D1, RSL24D1, RSPH1, RSPRY1,
RTN4, RTN4RL1, RTP1, RTP3, RTP5, RUNX1-IT1, RUNX3, RUVBL1, RWDD3, RXRA, RYBP, RYK, S100A14, S100B, S100G, SAAL1, SACK1B, SACK1F, SACM1L, SACS, SAMD12, SAMD8, SAMD9, SAMSN1, SAP30L,
SARS1, SASH1, SAXO6, SCAF11, SCAMP1, SCAMP5, SCAP, SCARA3, SCARNA15, SCARNA3, SCEL, SCG2, SCGB3A1, SCML4, SCN11A, SCN3B, SCN9A, SCOC, SCPEP1, SCTR, SDC1, SDC4, SDHAF3, SDK1, SDK2,
SDR42E1, SDR9C7, SEC14L2, SEC16B, SEC23A, SEC31A, SEC61A1, SEC61G, SEL1L, SELENBP1, SELENON, SEMA3A, SEMA3E, SEMA3F, SEMA4B, SEMA4F, SEMA6B, SEMA6D, SEPTIN4, SERAC1, SERBP1, SERINC2, SERP2, SERPINA1, SERPINA6,
SERPINB7, SERPINC1, SERPINE1, SERPINF1, SERPING1, SERPINH1, SERPINI2, SERTAD2, SESN1, SETBP1, SETX, SFI1, SFN, SFRP2, SFSWAP, SFT2D1, SFT2D3, SFXN5, SGCD, SGK1, SGMS2, SGO1, SGPP1, SH2B2, SH2D1B,
SH2D4B, SH2D5, SH3BP4, SH3GL3, SH3PXD2A, SH3PXD2B, SH3TC1, SH3TC2, SH3YL1, SHB, SHF, SHH, SHISA3, SHISA7, SHLD1, SHOC1, SHQ1, SHROOM2, SHROOM4, SIK1, SIKE1, SIL1, SIM1, SIMC1, SIN3B,
SINHCAF, SIPA1L3, SIRPA, SIRPB1, SIRPB2, SIRPD, SKAP2, SLA2, SLAIN2, SLAMF6, SLAMF7, SLC10A6, SLC10A7, SLC12A4, SLC12A6, SLC14A2, SLC15A1, SLC16A10, SLC16A2, SLC17A6, SLC18A1, SLC1A3, SLC1A4, SLC1A5, SLC22A11,
SLC22A15, SLC22A16, SLC22A23, SLC22A3, SLC22A5, SLC23A2, SLC25A13, SLC25A28, SLC25A32, SLC25A47, SLC26A7, SLC27A2, SLC28A3, SLC29A1, SLC2A1, SLC2A12, SLC2A13, SLC2A2, SLC2A4, SLC2A8, SLC2A9, SLC31A2, SLC34A1, SLC35F2, SLC35F4,
SLC35F5, SLC35H1, SLC37A2, SLC37A3, SLC38A1, SLC38A2, SLC38A4, SLC38A5, SLC39A10, SLC39A14, SLC39A9, SLC40A1, SLC43A2, SLC44A1, SLC44A3, SLC45A1, SLC45A3, SLC46A1, SLC47A1, SLC47A2, SLC49A4, SLC4A11, SLC4A3, SLC4A4, SLC5A1,
SLC5A11, SLC5A3, SLC5A4, SLC60A1, SLC66A1, SLC6A12, SLC6A15, SLC6A16, SLC6A18, SLC6A19, SLC6A5, SLC6A6, SLC71A1, SLC71A2, SLC71A3P, SLC7A11, SLC7A8, SLC9A7, SLC9A8, SLC9A9, SLCO3A1, SLCO6A1, SLFN12L, SLFNL1, SLIT3,
SLITRK1, SLK, SLMAP, SMAD1, SMAD3, SMAD5, SMAD7, SMAP1, SMARCA2, SMARCD1, SMC6, SMCP, SMCR5, SMG6, SMG7, SMIM11, SMIM15, SMIM19, SMPD2, SMU1, SMURF1, SMYD2, SMYD3, SNAI2, SNCG,
SNHG20, SNN, SNORA13, SNORA24, SNORA26, SNORA28, SNORA66, SNORA70C, SNORA84, SNORD113-1, SNORD121B, SNORD53, SNORD64, SNORD93, SNORD96B, SNORD99, SNRPA1, SNTB1, SNTN, SNX10, SNX13, SNX19, SNX24, SNX31, SNX33,
SNX7, SOCS1, SOCS2, SOD1, SOD3, SOFU1, SORBS1, SORCS2, SORL1, SOS1, SOST, SOWAHB, SOWAHC, SOX2-OT, SP1, SP140L, SP3, SP6, SP8, SPACA3, SPACA6, SPACA9, SPAG16, SPAG17, SPANXN2,
SPART, SPATA17, SPATA18, SPATA20, SPATA24, SPATA31F1, SPATA32, SPATA4, SPATA6, SPATC1, SPATS2L, SPCS3, SPECC1, SPEN, SPG11, SPG7, SPIDR, SPINK5, SPIRE1, SPMIP2, SPNS2, SPNS3, SPOCK1, SPOPL, SPP2,
SPPL2A, SPPL3, SPR, SPRED2, SPRR1B, SPRR2G, SPRR4, SPRTN, SPRY4, SPTLC2, SPTLC3, SQLE, SRC, SRD5A1, SRD5A3, SREBF1, SREBF2, SRGAP1, SRGAP3, SRGN, SRP19, SRP72, SRPRB, SRRD, SRSF3,
SRSF4, SRSF8, SS18L1, SSBP2, SSC4D, SSH1, SSPN, SSR1, SSTR4, SSUH2, ST3GAL3, ST3GAL5, ST3GAL6, ST6GAL1, ST6GALNAC2, STAB2, STAM2, STARD4, STAT1, STAT4, STC2, STEAP3, STH, STIM2, STING1,
STK10, STK11, STK17A, STK17B, STK24, STK32B, STK33, STK39, STN1, STOM, STOML1, STOML3, STON2, STOX2, STRN, STRN3, STRN4, STT3A, STT3B, STX7, SUB1, SUGT1P1, SUMO1P1, SUMO4, SUSD1,
SUSD4, SUSD6, SVEP1, SVOPL, SYK, SYN3, SYNGAP1, SYNGR2, SYNJ2, SYNRG, SYT16, SYT2, SYTL1, SYTL3, TAB2, TAB3, TAC1, TAC3, TACC2, TACR2, TACR3, TACSTD2, TADA2A, TAF1A, TAF1B,
TAFA3, TAMM41, TANC1, TANC2, TANGO6, TANK, TARDBP, TARS3, TAS2R41, TAS2R60, TASOR2, TBC1D14, TBC1D16, TBC1D2, TBC1D2B, TBC1D32, TBC1D7, TBC1D8, TBC1D9, TBCD, TBK1, TBL1XR1, TBL1Y, TBPL2, TBR1,
TBX18, TBX4, TCF20, TCF25, TCF7, TCFL5, TCN1, TCP11, TCP11L1, TDRKH, TEAD1, TEAD3, TEKT3, TENM4, TENT5A, TERB2, TERC, TES, TET3, TEX10, TEX101, TEX2, TEX26, TEX29, TEX9,
TFAM, TFAP2A, TFDP3, TFG, TFPI2, TFRC, TG, TGFA, TGFBI, TGFBR1, TGFBR3, TGIF1, TGM2, TGOLN2, TGS1, THBS1, THBS2, THNSL2, THRB, THSD1, THSD7B, THUMPD2, TIFA, TIMCC, TIMP3,
TINAG, TINAGL1, TIPARP, TIPE3, TJAP1, TJP1, TKTL2, TLCD3A, TLE1, TLE4, TLK1, TLL1, TLL2, TLNRD1, TLR3, TLR4, TLR5, TLX1NB, TM9SF2, TMA16, TMBIM1, TMC1, TMC3, TMCC2, TMCO4,
TMED10, TMED5, TMED9, TMEM117, TMEM123, TMEM130, TMEM131, TMEM131L, TMEM132B, TMEM135, TMEM14EP, TMEM154, TMEM158, TMEM170B, TMEM174, TMEM175, TMEM182, TMEM183A, TMEM185B, TMEM200A, TMEM201, TMEM242, TMEM250, TMEM260, TMEM266,
TMEM268, TMEM270, TMEM40, TMEM41A, TMEM45B, TMEM47, TMEM52B, TMEM61, TMEM87B, TMEM95, TMIE, TMOD2, TMPRSS4, TMSB10, TMSB4XP8, TMTC3, TMX1, TNC, TNFAIP3, TNFAIP8, TNFRSF11B, TNFSF10, TNFSF11, TNFSF14, TNFSF15,
TNFSF18, TNFSF8, TNIK, TNNI1, TNRC6C, TOLLIP, TOM1L1, TOMM6, TONSL, TOP1, TOP1MT, TOP6BL, TOPAZ1, TOR4A, TOX2, TP53TG1, TP63, TP73, TPD52L3, TPK1, TPM1, TPP2, TPRXL, TPST1, TPST2,
TRA2A, TRAF4, TRAIP, TRAK1, TRAK2, TRANK1, TREH, TREX2, TRH, TRIM11, TRIM29, TRIM43, TRIM56, TRIM66, TRIM67, TRIM9, TRIML2, TRIO, TRIOBP, TRIP4, TRIQK, TRMT10B, TRMT11, TRMT9B, TRPC4,
TRPC6, TRPM1, TRPM7, TRPV4, TSC1, TSC22D2, TSEN15, TSGA10IP, TSHB, TSHZ2, TSKU, TSNARE1, TSPAN12, TSPAN14, TSPAN2, TSPAN5, TSSK1B, TTBK2, TTC1, TTC12, TTC27, TTC3, TTC39B, TTC39C, TTC7B,
TTR, TULP3, TUSC3, TUT4, TWF1, TWIST2, TXN, TXN2, TXNDC2, TYSND1, UAP1, UBAC1, UBAP2, UBASH3B, UBE2D2, UBE2E2, UBE2F, UBE2G1, UBE2G2, UBE2N, UBE2Q2, UBE4B, UBL3, UBR1, UBR5,
UBTD2, UBXN10, UCK1, UCK2, UFM1, UGT1A6, UGT2B4, UGT2B7, UIMC1, UMODL1, UMPS, UNC13A, UNC45B, UNC5B, UNC80, UNC93B1, UPP1, UPP2, UQCRHL, USF3, USP10, USP12, USP28, USP3, USP31,
USP4, USP40, USP43, USP46, USP47, UTP11, UTP3, UTRN, UTS2R, VANGL1, VANGL2, VAPA, VASP, VAV2, VAV3, VCF1, VCL, VDR, VEGFA, VENTXP1, VEZF1, VGLL3, VIPR1, VIRMA, VMA21,
VOPP1, VPS13A, VPS13D, VPS41, VPS4B, VPS52, VPS53, VPS8, VRK1, VSNL1, VSTM2A, VTI1B, VWA2, VWA8, VWC2, VWCE, WARS2, WASF1, WASF2, WDFY2, WDFY3, WDFY4, WDR1, WDR25, WDR27,
WDR35, WDR36, WDR37, WDR41, WDR43, WDR44, WDR47, WDR64, WDR75, WDR86, WDR91, WDSUB1, WDTC1, WEE1, WFDC10A, WHRN, WLS, WNK1, WNK2, WNT2, WNT2B, WNT3A, WNT4, WNT7A, WNT9A,
WWC1, WWC3, WWTR1, XCR1, XDH, XIAP, XIST, XK, XPNPEP1, XPR1, XRN2, XTBD1, XXYLT1, XYLT1, XYLT2, YARS2, YIPF5, YJU2B, YPEL5, YTHDC1, YTHDC2, YTHDF1, YTHDF3, YWHAH, YWHAZ,
ZAP70, ZBED2, ZBED3, ZBED5, ZBTB10, ZBTB33, ZBTB38, ZBTB43, ZBTB5, ZC3H12A, ZC3H12C, ZC3H12D, ZC3H14, ZC3HAV1, ZCCHC10, ZCCHC14, ZCCHC2, ZCCHC7, ZCCHC8, ZDHHC11, ZDHHC17, ZDHHC7, ZEB1, ZFAND5, ZFAT,
ZFHX3, ZFP42, ZFP57, ZFPM1, ZFTRAF1, ZFYVE9, ZHX2, ZMIZ1, ZMYND8, ZNF107, ZNF132, ZNF212, ZNF236, ZNF251, ZNF281, ZNF30, ZNF311, ZNF322, ZNF322P1, ZNF33A, ZNF33B, ZNF341, ZNF354A, ZNF354B, ZNF365,
ZNF366, ZNF367, ZNF385A, ZNF425, ZNF436, ZNF438, ZNF440, ZNF462, ZNF474, ZNF487, ZNF488, ZNF503, ZNF518B, ZNF524, ZNF561, ZNF577, ZNF581, ZNF608, ZNF618, ZNF648, ZNF655, ZNF672, ZNF696, ZNF697, ZNF706,
ZNF710, ZNF750, ZNF777, ZNF804A, ZNF827, ZNF860, ZNHIT6, ZNRF4, ZP4, ZPBP2, ZPLD1, ZSCAN25, ZSCAN5A, ZSWIM6, ZSWIM8, ZWILCH, ZWINT, ZXDB
